Organism: Homo sapiens
Source: CellMarker 2.0
Tissue: Nasal polyp
Condition: normal

Marker genes (7):
- GZMB (granzyme B): experiment (PMID 33326802)
- CD96 (CD96 molecule): experiment (PMID 33326802)
- GZMA (granzyme A): experiment (PMID 33326802)
- CD160 (CD160 molecule): experiment (PMID 33326802)
- ZNF683 (zinc finger protein 683): experiment (PMID 33326802)
- NCR3 (natural cytotoxicity triggering receptor 3): experiment (PMID 33326802)
- GZMH (granzyme H): experiment (PMID 33326802)

Cell type: CD8+ T cell, Nasal polyp
Cell Ontology: CL:0000625
Papers: Mechanisms and biomarkers of inflammatory endotypes in chronic rhinosinusitis without nasal polyps. The Journal of allergy and clinical immunology 2020 (PMID 33326802)
